# STAT5A (signal transducer and activator of transcription 5A)

Organism: Homo sapiens
Source: ChEA3 tissue library, endocrine glands
Content: genes co-expressed with the factor in samples of this tissue

Co-expressed genes (300):
CD14, C3, C7, STAB1, MAP3K5, MYO7A, ADAMTSL2, PDGFD, AOX1, COBLL1, STEAP4, SLC40A1, APOE, SH3RF3, DDR2, HSPG2, SREBF1, AVPR1A, SSTR5, COQ8A, SCD5, ABCA8, CBLN4, NEURL1B, LAMC3,
BABAM2, CYB561A3, TBC1D4, NXPH1, SLCO2B1, DDI1, C1R, RAPGEF4, MINAR1, KCNQ1, FBLN5, C4B, GASK1B, PDZRN3, LRP1, CSF1R, ANKS1A, H6PD, HS6ST1, EMILIN1, DPYSL2, TPD52L1, EPHX1, DNAI3, EDNRB,
PLSCR4, STAT5B, GTF3AP2, FAM43B, TLR4, GATA6, KCNK2, KLF14, TTC7A, FOSL2, PDGFRA, SHISA8, A2M, VTN, HTR2B, PREX1, RORA, CD163, HGF, PTPRS, ABCC3, PHACTR2, RP11-509P12.1, BMPR2, F13A1,
TNS1, PDGFRB, ATP10A, LUM, SIPA1, PLXND1, MRC1, MTRNR2L12, TCAF1P1, PGM5, SELENOP, CAMK1, C1RL, RBM22P3, KNDC1, P2RY12, LY6D, LRRC8C, TNS2, PIK3AP1, RP11-160H12.3, SNTB1, ABLIM1, VSIG4, WNK3,
GPAM, C2CD2, SLC5A9, USP35, FBXO21, CRISPLD2, ABCA1, ITPR2, C1QTNF1, PHYHIP, ITGAM, GLDN, DDB1, MGP, TBX3, CSDC2, EPS15, NOTCH1, ARAP1, MVP, PLPP1, C1S, PLXNB3, SLC35F5, FHL5,
SAMHD1, ALAD, ATP2B3, KCTD3, DCN, CACHD1, MXD4, NFASC, SPON2, PDE2A, IL1R1, ALDH1L1, MRPS36P4, HCK, NUDT4, CTSF, CDCA4P4, DEXI, ADH1B, FKBP9, RP11-502M1.1, PIK3R2, RP11-346E8.1, SLC16A9, TLR1,
TBC1D9B, MERTK, RP11-712L6.8, AGFG2, RNF144A, GS1-115G20.2, AP2A1, CREBL2, AC121251.1, CYBB, KCNJ5, DNAH1, KRT8P44, KIF26A, INMT, IGSF10, TNXA, KLHL4, PTGDS, SLIT2, COL18A1, GIMAP6, AC104651.3, PALM2AKAP2, NACC2,
CD93, IQSEC1, LAMB2, AEBP1, RASSF2, DENND2B, VEGFD, MARCO, NDRG4, PCDHGA12, RUNDC3B, SERINC5, LRRC32, ZNF444P1, CCN4, ADAMTS2, ITGB2, MTRNR2L8, TCF3P1, DLG2, IL10RA, ALDH7A1P2, TLN1, PEBP1, ASAP3,
PLXDC2, CDC42EP4, HEYL, SMARCD2, SUSD2, TNXB, MOXD1, PLEKHA5, SH3TC1, TFEC, NTSR2, ARHGEF40, FMO2, RP11-60E8.4, MTRNR2L1, FCGR2C, GRB10, SVEP1, SPI1, NADK, HSPA8P14, ADGRV1, SEPTIN4, LARGE1, RAB31,
RP11-420B22.2, TBC1D2B, TGFB3, INSR, GOLM1, COL4A4, TRIB2, FAM53B, CNR1, DHX58, RP11-673D15.7, ALKAL2, C11orf96, ABCB1, C4A, KANK2, PRPS2, TCIRG1, PLCXD3, MBNL3, CTSD, SPON1, FGR, CYP11B1, AUH,
COX6CP18, RP11-34E5.4, ZCCHC24, TIMP4, C1orf21, RPL38P3, PPP6R2, GRAMD4, PGR, AGKP1, DST, RP11-301A5.2, UNC93B1, F8, CHMP1B2P, GPC1, CRTAP, PCDH12, GPIHBP1, RTEL1P1, PDXK, RP11-174N3.4, NEK7, ASTN1, HCLS1,
ATRNL1, TNFRSF1B, MFSD6, PPP1R3G, SLC37A2, BCL2L10, RASSF5, RHOB, SLC12A2, ITGA1, PDK2, RGS7BP, APCDD1, NID1, TMEM150C, MANBA, ERN1, MMRN2, JAK2, SPATA20, NRCAM, VEPH1, TAOK2, SLITRK4, GPER1
